12586635-Figure1ca
Homo sapiens, Harmonizome dataset GeneSigDB Published Gene Signatures

Study: PMID:12586635
Link: http://genesigdb.org/genesigdb/signaturedetail.jsp?signatureId=12586635-Figure1ca
Set type: PubMedID
Association: gene-PubMedID associations by PubMedID of publication reporting gene signature
Measurement: association by data aggregation

Genes (24):
- SIRPA (signal regulatory protein alpha)
- BCL2A1 (BCL2 related protein A1)
- REL (REL proto-oncogene, NF-kB subunit)
- MYO1C (myosin IC)
- YARS1 (tyrosyl-tRNA synthetase 1)
- RBBP8 (RB binding protein 8, endonuclease)
- ARHGEF2 (Rho/Rac guanine nucleotide exchange factor 2)
- NFKB2 (nuclear factor kappa B subunit 2)
- SLC1A5 (solute carrier family 1 member 5)
- TARS1 (threonyl-tRNA synthetase 1)
- ASNS (asparagine synthetase (glutamine-hydrolyzing))
- IL2RA (interleukin 2 receptor subunit alpha)
- TNFAIP3 (TNF alpha induced protein 3)
- MAT2A (methionine adenosyltransferase 2A)
- TNFRSF9 (TNF receptor superfamily member 9)
- VASP (vasodilator stimulated phosphoprotein)
- RHOG (ras homolog family member G)
- RELB (RELB proto-oncogene, NF-kB subunit)
- HSP90B1 (heat shock protein 90 beta family member 1)
- TRAF4 (TNF receptor associated factor 4)
- GARS1 (glycyl-tRNA synthetase 1)
- PLEK (pleckstrin)
- SQSTM1 (sequestosome 1)
- NFKBIA (NFKB inhibitor alpha)
